regulation of nervous system process (GO:0031644)
Rattus norvegicus, miEAA, GO Annotations indirect mature

microRNAs (1):
rno-miR-133a-5p
